# Blood metabolite levels

Organism: Homo sapiens
Source: Harmonizome dataset GWAS Catalog SNP-Phenotype Associations
Set type: phenotype
Association: gene-phenotype associations by manual GWAS curation
Measurement: genetic association by data aggregation from genome-wide association and other genetic association studies

Genes (103):
PYROXD2, ALMS1P1, SLCO1B1, SLC22A2, NAT8, CPS1, RPE, SHARPIN, ZSCAN25, ACADM, MYRF, SLC2A9, LACTB, FADS1, GCKR, ZNF655, ZCWPW1, CYP2C9, SLC16A9, CYP4A11, DGCR5, ALMS1, SLC22A1, KLKB1, RAB3GAP1,
FADS2, LOC100507506, PPID, IVD, HPS5, SLC7A6, MAGOH, ACSM2A, THEM4, SLC7A5, SLC6A13, ABCC4, SULT2A1, ACE, PKD2L1, ARHGAP17, SLC6A20, LOC101929118, DMGDH, ABCC1, GLS2, PTPA, CFAP251, SLC22A4, SH2B3,
ARSA, TMC4, AKR1D1, MCCC1, GMPR, CIMAP1B, LOC101927705, MGAM, ZPR1, CYP4Z2P, PSPH, AOC1, CYP2C8, ELL, SLC16A10, FMO3, SLC13A5, TKT, GGT1, SLC17A1, HEATR4, PAOX, SCAPER, CCDC57, KNG1,
SKIC2, SLC6A12, TBC1D13, SLC17A4, ANPEP, SLC22A5, LOC102724766, PEX5L, CYP2C19, CETP, ADHFE1, CBS, NUBP2, ZKSCAN5, UGT3A1, FUT2, BUD13, ADRA1A, PDXDC1, ACSM5, NASP, SUCLG2, IDO2, PAH, SLC5A6,
ALDH18A1, MARCHF8, FBXO39

Link: https://www.ebi.ac.uk/gwas/search?query=Blood metabolite levels
